# proteasome core complex, alpha-subunit complex

Organism: Dictyostelium discoideum
Source: Gene Ontology annotations
Aspect: cellular component
Evidence codes: IBA biological aspect of ancestor; IDA direct assay; IEA electronic annotation; ISS sequence or structural similarity

The proteasome core subcomplex that constitutes the two outer rings of the proteasome core complex. An example of this component is found in Mus musculus.

Genes annotated directly (7):
- psmA2 (20S proteasome subunit alpha-2): is active in, IDA PMID:8130037 | part of, IEA; ISS; IBA
- psmA3 (20S proteasome subunit C8): is active in, IDA PMID:8130037 | part of, IEA; ISS; IBA
- psmA6 (20S proteasome subunit alpha-6): is active in, IDA PMID:8130037 | part of, IEA; ISS; IBA
- psmA1 (20S proteasome subunit C2): is active in, IDA PMID:8130037 | part of, IEA; ISS; IBA
- psmA5 (20S proteasome subunit alpha-5): is active in, IDA PMID:8130037 | part of, IEA; ISS; IBA
- psmA7 (20S proteasome subunit alpha-7): is active in, IDA PMID:8130037 | part of, IEA; ISS; IBA
- psmA4 (20S proteasome subunit alpha-4): is active in, IDA PMID:8130037 | part of, IEA; ISS; IBA

Identifier: GO:0019773
Parent terms: is a intracellular protein-containing complex; part of proteasome core complex
